Transcription factor: ZNF648 (zinc finger protein 648)
Species: Homo sapiens
Database: ChEA3 tissue library, hematopoietic
Content: genes co-expressed with the factor in samples of this tissue

Co-expressed genes (300):
CTB-47B8.5, C8B, DNAJB3P, RP11-419L9.1, RP11-630H24.4, TSPY12P, RP11-756P10.1, RBMY2HP, RP3-344J20.1, RPS27P12, AP000351.13, PPP2R2DP1, CTD-3051L14.14, RP11-44K6.5, RP11-10F11.3, WASF5P, OR8X1P, RP13-75G22.1, OR2K2, ECEL1P3, PRSS41, RP11-66C24.1, TRIM51G, BPIFA1, RP11-635O16.1,
DUX4L51, AL590762.7, RP11-685B14.3, RP11-598G2.1, OR4A12P, CD200R1L, OR8B2, RARRES2P7, AC004837.3, PRSS22, OR5B19P, SLC25A18P1, CYSTM1, RP11-157K17.5, C2orf78, CTB-49A3.1, ANKRD20A10P, EDDM3A, RP11-331H2.3, AC009947.5, SPACA4, IRX1P1, UGT1A4, AC000077.2, OR2T10,
SYNDIG1L, RP11-63N3.2, KCNA4, RP11-20B24.3, GAPDHP56, SLC28A1, OR4X2, AC138035.3, VN1R11P, MACO1, LMOD3, VIM2P, PBX2P1, OR2B3, MT4, C3orf36, MTCO1P31, TAS2R60, RP11-573D15.1, OR4V1P, CR392000.1, CTD-2350C19.5, MTND2P14, HMGN2P16, ADGRA1,
PDCL2, MRPS5P3, RP11-163O19.11, NEK2P2, CHCHD2P1, TMEM232, H1-8, GUCY2GP, OR2T12, OR7E2P, OTOP3, RNASEH1P2, AC084121.17, RP11-857B24.2, RP11-618M23.1, RP1-253B10.1, GPSM3, C1DP3, RP11-756P10.7, CSN3, CDIPTOSP, CTD-2119L1.1, GAPDHP49, APOOP2, SAMD4A,
RP11-545A16.3, RP11-3J11.1, RP11-313E19.1, OFD1P10Y, MGAT4D, IFNL2, FUCA1P1, RP11-126O22.3, AC006987.6, RP11-989E6.13, TRIM13, DEFB105A, KCNF1, MARK2P11, SULT6B1, RP11-556I14.3, RP11-648M2.1, KRT18P40, XPO6P1, TPTE2P3, RP11-557F20.2, RP11-547L9.1, FAM74A3, CYP2AC1P, S100A12,
NF1P4, XXYAC-YM21GA2.1, RP11-601I15.1, GAPDHP17, RP11-580J4.1, PLEKHA5, CYP1D1P, CNGA3, ZNF385B, AC013470.6, RP11-864N7.1, DNAJA1P4, HIF1AP1, RP11-231C14.8, MTCYBP11, ABCB11, PRAMEF20, ISCA1P3, TBC1D3JP, SPANXN5, DEFB110, GIP, ARHGEF33, DAZAP2P1, CTC-459F4.7,
RP11-167P22.5, TRABD2B, FAM177A1P1, AC009502.1, MTND5P25, CHCHD2P3, RPL23AP94, CTC-535M15.1, PHYHIP, NACAP5, EIF3KP2, RP11-126O22.4, AC008265.2, HOXC13, SLC2A3P4, YTHDF1P1, SUPT4H1P2, SLC17A2, PGBD2, STMP1, CH17-118O6.4, NKX1-1, RAB5CP2, YR211F11.2, SPRR4,
GAS2L1P1, RP11-536P16.4, OR4X1, RP1-215K18.4, RP1-154J13.3, OR51F5P, OR51A2, RP11-536P16.8, MEMO1P4, OR2V2, AC002069.6, RP11-21I4.2, NMNAT1P5, OTOR, CCT8L2, GCNT1P4, IGLVVI-25-1, RP11-54P19.1, ELSPBP1, OR2H4P, RP11-31H15.2, GPR6, GAST, CSAG4, RP11-263F14.3,
OR52J2P, OR10D1P, RP11-402P6.3, RP11-402P6.4, FOXN3P1, RPL5P21, UBE2MP1, SPMAP2, KLHL38, APCS, OSBPL9P4, COX6B1P6, AC097463.1, ASS1P7, PRAMEF8, DUXAP6, NEUROD6, OR2L3, RP11-1379J22.7, BCL9P1, CTC-320C6.1, RFPL4AP1, HSD3BP5, RP11-118N24.2, CGB3,
RP11-146E13.5, RP11-598O8.1, RP11-455B2.9, CKAP2P1, MROH2B, OR2J2, OR2L2, IL22RA1, ELOA3BP, ADAM24P, FAM187B, ASB9P1, OR51F4P, RP11-1H8.6, GPR15LG, AC004945.1, MIX23, RP11-521C20.1, AC024082.3, OR6V1, SNCB, RP11-707E21.1, AKR1B10P1, RPL5P34, LA16C-60H5.7,
ATOH1, AC018641.7, HAO2, RP11-539D10.2, OPN4, BARHL1, ZNF402P, RP11-462H3.2, ZNF733P, RPL32P28, OR7E155P, OR2L5, RP11-432M8.14, PPP1R26P4, SRD5A3P1, RP1-153P14.3, RP4-808O4.2, RP11-959F10.4, MTA3, FBXO36P1, ZNF859P, GK2, SHOX, SNX18P1Y, RP5-1158E12.2,
FGF20, VN1R68P, NPM1P28, GREP1, RBMXL3, OSBPL9P3, OR11G2, KCNS2, RBM22P3, RP11-493G17.4, MTCO2P6, ARHGAP23P1, NPM1P14, RP11-719N22.1, RCN1P1, UGT2B10, ACTN2, RP11-983G14.5, RP11-74D3.2, RP11-49I11.2, YPEL5P1, RP11-444B24.2, RP11-497J7.1, LDHAL6EP, TCP10L2
